Organism: Homo sapiens
Source: Harmonizome dataset GeneSigDB Published Gene Signatures
Set type: PubMedID
Association: gene-PubMedID associations by PubMedID of publication reporting gene signature
Measurement: association by data aggregation

Genes (109):
ASPM AURKA AURKB BBS1 BIRC5 BLM BOLA2 BUB1 BUB1B CCNA2 CCNB1 CCNB2 CCNE2 CCT5 CDC20 CDC25A CDCA3 CDCA8 CDK1 CDK2 CDKN3 CENPA CENPE CENPF CENPI
CENPN CENPU CEP55 CFAP69 CMC2 CX3CR1 CYBRD1 DDX39A DLGAP5 DONSON DSCC1 ESPL1 EXO1 FEN1 FOXM1 FRY GINS1 GMPS GTSE1 H2AZ1 HJURP HMGB3 HMMR IFT46 IFT88
JHY JMJD6 KIF11 KIF14 KIF15 KIF20A KIF2C KIF4A KIFC1 KPNA2 LAMB2 LMNB1 MAD2L1 MARS1 MCM10 MCM2 MCM4 MELK MKI67 MPHOSPH8 MYBL2 NCAPG NCAPH NDC80 NUDT1
NUSAP1 OIP5 ORMDL2 PARPBP PIGV PIMREG PLK1 POLQ PRC1 PTTG1 RAB5IF RACGAP1 RNASEH2A RRM2 SESN1 SHMT2 SIRT3 SLC7A5 SPAG5 STARD13 TIMELESS TMPO TPT1 TPX2 TRIP13
TROAP TTK TUBA1A TUBA1B TUBA1C UBE2C UBE2N WDR19 ZWINT

Gene list: 16478745-SuppTable1-short
Study: PMID:16478745
Link: http://genesigdb.org/genesigdb/signaturedetail.jsp?signatureId=16478745-SuppTable1-short
